# normal rate of protein exchange in actomyosin contractile ring

Organism: Schizosaccharomyces pombe
Source: PomBase single-locus phenotype annotations

A cellular process phenotype observed in the vegetative growth phase of the life cycle in which the rate, or speed, of protein exchange in the actomyosin contractile ring is normal (i.e. indistinguishable from wild type). Normally, proteins including actin and myosin are turned over between the contractile ring and elsewhere in the cytoplasm; exchange is faster during than before ring constriction.

Genes whose perturbation gives this phenotype (1):
- rlc1 (myosin II regulatory light chain Rlc1): rlc1-DD (amino_acid_mutation, Not assayed or wild type, microscopy) PMID:19570908; rlc1-SA (amino_acid_mutation, Not assayed or wild type, microscopy) PMID:19570908

Identifier: FYPO:0005904
Synonyms: normal rate of protein exchange in actomyosin contractile ring during vegetative growth
Parent terms: is a normal actin cytoskeleton organization
